telomerase holoenzyme complex
Danio rerio, Gene Ontology annotations

Telomerase is a ribonucleoprotein enzyme complex, with a minimal catalytic core composed of a catalytic reverse transcriptase subunit and an RNA subunit that provides the template for telomeric DNA addition. In vivo, the holoenzyme complex often contains additional subunits.

Identifier: GO:0005697
Parent terms: is a nuclear protein-containing complex; is a catalytic complex; is a ribonucleoprotein complex
Aspect: cellular component
Evidence codes: IBA biological aspect of ancestor; IEA electronic annotation; ISS sequence or structural similarity

Genes annotated directly (4):
- acd (ACD shelterin complex subunit and telomerase recruitment factor): part of, IEA
- nop10 (NOP10 ribonucleoprotein homolog (yeast)): part of, ISS
- gar1 (GAR1 ribonucleoprotein): part of, ISS
- nhp2 (NHP2 ribonucleoprotein homolog (yeast)): part of, ISS

Genes annotated directly: part of, IBA (4):
smg5 smg6 smg7 tep1
